Compound: CIPROXIFAN
Species: Homo sapiens
Database: DGIdb

Targets (4):
- HRH1 (histamine receptor H1): inhibitor; GuideToPharmacology
- HRH2 (histamine receptor H2): inhibitor; GuideToPharmacology
- HRH3 (histamine receptor H3): inhibitor; GuideToPharmacology
- HRH4 (histamine receptor H4): inhibitor; GuideToPharmacology
